Organism: Mycobacterium tuberculosis H37Rv
Source: iModulonDB, dataset modulome
Method: independent component analysis of an RNA expression compendium
Expression variance explained: 0.84%

Member genes:
- Rv0263c: hypothetical protein [Amino acid transport and metabolism]
- Rv0264c: hypothetical protein [Amino acid transport and metabolism]
- pknG (Rv0410c): serine/threonine-protein kinase PknG [Transcription]
- glnH (Rv0411c): glutamine-binding lipoprotein GlnH [Amino acid transport and metabolism]
- Rv0412c: membrane protein [Signal transduction mechanisms]
- Rv0516c: anti-anti-sigma factor [Signal transduction mechanisms]
- Rv0950c: hypothetical protein [Cell wall/membrane/envelope biogenesis]
- pks16 (Rv1013): polyketide synthase [Lipid transport and metabolism]
- Rv1057: hypothetical protein [Function unknown]
- Rv1592c: hypothetical protein [Function unknown]
- fabD (Rv2243): malonyl CoA-acyl carrier protein transacylase [Lipid transport and metabolism]
- acpM (Rv2244): meromycolate extension acyl carrier protein [Lipid transport and metabolism]
- kasA (Rv2245): 3-oxoacyl-ACP synthase 1 [Lipid transport and metabolism]
- kasB (Rv2246): 3-oxoacyl-ACP synthase 2 [Lipid transport and metabolism]
- accD6 (Rv2247): acetyl-/propionyl-CoA carboxylase subunit beta [Lipid transport and metabolism]
- Rv2248: hypothetical protein [Function unknown]
- fas (Rv2524c): fatty acid synthase [Lipid transport and metabolism]
- proS (Rv2845c): proline--tRNA ligase [Translation, ribosomal structure and biogenesis]
- efpA (Rv2846c): MFS-type transporter EfpA [Amino acid transport and metabolism]
- pks13 (Rv3800c): polyketide synthase [Secondary metabolites biosynthesis, transport, and catabolism]
- fadD32 (Rv3801c): long-chain-fatty-acid--AMP ligase FadD32 [Lipid transport and metabolism]

iModulon: Fatty Acid Biosynthesis iModulon
Regulator: trcR and Rv1776c and whiB4 
Function: iModulon that maps to the intersection of the Rv1033c, Rv1776c, and Rv3681c regulons
Category: Fatty Acid/Cholesterol
Overlap with the known regulon: precision 5%, recall 48%
